Gene list: blue sclerae
Species: Homo sapiens
Database: Harmonizome dataset HPO Gene-Disease Associations
Description: An abnormal bluish coloration of the sclera. (Human Phenotype Ontology, HP_0000592)
Link: http://compbio.charite.de/hpoweb/showterm?id=HP:0000592
Set type: phenotype
Association: gene-phenotype associations by mapping disease genes to disease phenotypes
Measurement: association by data aggregation

Genes (48):
- ABCC6 (ATP binding cassette subfamily C member 6)
- ADAMTS2 (ADAM metallopeptidase with thrombospondin type 1 motif 2)
- ALPL (alkaline phosphatase, biomineralization associated)
- B3GALT6 (beta-1,3-galactosyltransferase 6)
- B3GAT3 (beta-1,3-glucuronyltransferase 3)
- BMP1 (bone morphogenetic protein 1)
- CANT1 (calcium activated nucleotidase 1)
- CHST14 (carbohydrate sulfotransferase 14)
- CHSY1 (chondroitin sulfate synthase 1)
- COL1A1 (collagen type I alpha 1 chain)
- COL1A2 (collagen type I alpha 2 chain)
- COL3A1 (collagen type III alpha 1 chain)
- COL5A1 (collagen type V alpha 1 chain)
- COL5A2 (collagen type V alpha 2 chain)
- CRTAP (cartilage associated protein)
- CTSK (cathepsin K)
- DSE (dermatan sulfate epimerase)
- ESCO2 (establishment of sister chromatid cohesion N-acetyltransferase 2)
- FAM111A (FAM111 trypsin like peptidase A)
- FKBP10 (FKBP prolyl isomerase 10)
- GHR (growth hormone receptor)
- H19 (H19 imprinted maternally expressed transcript)
- HGD (homogentisate 1,2-dioxygenase)
- HSPG2 (heparan sulfate proteoglycan 2)
- IKBKG (inhibitor of nuclear factor kappa B kinase regulatory subunit gamma)
- INPPL1 (inositol polyphosphate phosphatase like 1)
- KDM6A (lysine demethylase 6A)
- KIFBP (kinesin family binding protein)
- KMT2D (lysine methyltransferase 2D)
- MVK (mevalonate kinase)
- NFIX (nuclear factor I X)
- PAX1 (paired box 1)
- PLOD1 (procollagen-lysine,2-oxoglutarate 5-dioxygenase 1)
- PPIB (peptidylprolyl isomerase B)
- PRDM5 (PR/SET domain 5)
- PYCR1 (pyrroline-5-carboxylate reductase 1)
- RMRP (RNA component of mitochondrial RNA processing endoribonuclease)
- ROR2 (ROR family WNT receptor 2)
- SERPINH1 (serpin family H member 1)
- SLC26A2 (solute carrier family 26 member 2)
- SLC39A13 (solute carrier family 39 member 13)
- TGFB3 (transforming growth factor beta 3)
- TGFBR1 (transforming growth factor beta receptor 1)
- TGFBR2 (transforming growth factor beta receptor 2)
- WNT1 (Wnt family member 1)
- WNT5A (Wnt family member 5A)
- XYLT1 (xylosyltransferase 1)
- ZNF469 (zinc finger protein 469)
